Set: cellular response to inorganic substance
Species: Homo sapiens
Database: Harmonizome dataset GO Biological Process Annotations 2023
Description: Any process that results in a change in state or activity of a cell (in terms of movement, secretion, enzyme production, gene expression, etc.) as a result of an inorganic substance stimulus. (Gene Ontology, GO_0071241)
Link: http://amigo.geneontology.org/amigo/term/GO_0071241
Set type: biological process
Association: gene-biological process associations from curated gene annotations
Measurement: association by literature curation

Genes (19):
ADCY10 AOC1 AQP1 ATRX BLM CDK2 DDI1 DDI2 DDX11 DPEP1 FOXO1 GUCY1B1 KCNC2 MMP3 MTR NSMCE3 RTF2 SPIDR TIMELESS
